GO term: sulfur compound metabolic process
Species: Sus scrofa
Database: Gene Ontology annotations
Description: The chemical reactions and pathways involving the nonmetallic element sulfur or compounds that contain sulfur, such as the amino acids methionine and cysteine or the tripeptide glutathione.
Identifier: GO:0006790
Synonyms: sulfur metabolism; sulphur metabolic process; sulphur metabolism
Parent terms: is a metabolic process
Child terms with annotated genes: sulfur amino acid metabolic process (22); sulfate assimilation (2); acyl-CoA metabolic process (68); glutathione metabolic process (39); biotin metabolic process (1); lipoate metabolic process (1); coenzyme A metabolic process (16); thiocyanate metabolic process (3); sulfur oxidation (3); sulfide oxidation (2); alkanesulfonate metabolic process (7); S-methylmethionine metabolic process (1); thiamine-containing compound metabolic process (5); sulfur compound biosynthetic process (64); sulfur compound catabolic process (24); S-adenosylmethionine metabolic process (31); 3'-phosphoadenosine 5'-phosphosulfate metabolic process (8); sulfation (17); hydrogen sulfide metabolic process (3)
Aspect: biological process
Evidence codes: IBA biological aspect of ancestor; IEA electronic annotation

Genes annotated directly: involved in, IEA (4):
ARSG CDO1 CHST8 CHST9

Genes annotated directly: involved in, IBA; IEA (7):
- CHST4 (carbohydrate sulfotransferase 4)
- CHST1 (carbohydrate sulfotransferase 1)
- CHST2 (carbohydrate sulfotransferase 2)
- LOC100522551
- CHST7 (carbohydrate sulfotransferase 7)
- SUOX (sulfite oxidase)
- CHST3 (carbohydrate sulfotransferase 3)

Further genes annotated to more specific terms (197):
A0A286ZVQ0, A0A287ASH7, A0A287AYE9, A0A287B2C9, A0A287BE02, A0A287BPX1, A0A8W4FBB8, A0A8W4FJQ9, ABCD1, ACACA, ACACB, ACAT1, ACLY, ACOT11, ACOT12, ACOT6, ACOT8, ACOT9, ACSL1, ACSL4, ACSL5, ACSM3, ACSM4, ACSM5, ACSS1,
ACSS2, ADI1, AGXT, AHCY, APIP, BAAT, BCKDHA, BCKDHB, BHMT, BLMH, BPHL, CAMKMT, CBS, CHAC1, CHAC2, CNDP2, COASY, COQ5, CROT, CSAD, CTH, CTNS, DBT, DCAKD, DGAT1,
DLAT, DLD, DLST, DOT1L, DPEP1, DPEP2, ELOVL1, ELOVL3, ELOVL4, ELOVL5, ELOVL6, ELOVL7, ENOPH1, ENPP1, EPX, ETHE1, F1SL35, FAR1, FAR2, FITM2, FMO1, FMO2, FMO3, GAL3ST2, GAMT,
GCDH, GCLC, GCLM, GGT1, GGT5, GGT7, GNMT, GPAT4, GPX1, GSR, GSS, GSTA1, GSTA4, GSTM3, GSTO1, GSTO2, GSTT4, HMGCR, HMGCS1, HMGCS2, HNMT, HPGDS, HSD17B4, I3L5Q9, I3LIW4,
ICMT, INMT, KMT5A, LIAS, LOC100152150, LOC100153094, LOC100158115, LOC100510917, LOC100510957, LOC100515185, LOC100518109, LOC100526118, LOC100621352, LOC100739163, LOC100739508, LOC106510200, LOC110255172, LOC110260333, LPO, MARS1, MAT1A, MAT2A, MAT2B, METTL1, METTL14,
MICAL1, MLYCD, MMACHC, MMUT, MPST, MRI1, MTAP, MTHFR, MTR, MTRR, MVD, MVK, NIT1, NIT2, NME1, NNMT, NOX4, NUDT19, NUDT7, NUDT8, OGDH, OPLAH, OXSM, PANK1, PANK2,
PANK3, PANK4, PAPSS1, PAPSS2, PCCA, PDHA1, PDHB, PDHX, PMVK, PPCDC, PPCS, PTER, PXDN, RNMT, SETD7, SETDB1, SLC19A2, SLC19A3, SLC1A1, SLC25A19, SLC5A6, SMYD3, SOD1, SQOR, SUCLA2,
SUCLG2, SULT1A3, SULT1B1, SULT1C2, SULT1C3, SULT1C4, SULT1E1, SULT2A1, SULT2B1, SULT4A1, SULT6B1, SUV39H1, SUV39H2, THEM5, THTPA, TPK1, TRMT10A, TRMT10B, TRMT10C, TXNRD1, TXNRD2, VNN1
